Human papillomavirus FA75/KI88-03 E2 protein (gene: E2)
Homo sapiens, Enrichr library Virus-Host PPI P-HIPSTer 2020

Set type: human proteins that interact, or are predicted to interact, with a virus or viral protein
Resource: http://phipster.org/

Genes (36):
- SRC (SRC proto-oncogene, non-receptor tyrosine kinase)
- YWHAE (tyrosine 3-monooxygenase/tryptophan 5-monooxygenase activation protein epsilon)
- FASLG (Fas ligand)
- HSP90AA1 (heat shock protein 90 alpha family class A member 1)
- CDK2 (cyclin dependent kinase 2)
- SYVN1 (synoviolin 1)
- EZR (ezrin)
- LRRK2 (leucine rich repeat kinase 2)
- FN1 (fibronectin 1)
- U2AF2 (U2 small nuclear RNA auxiliary factor 2)
- CD8A (CD8 subunit alpha)
- ATM (ATM serine/threonine kinase)
- EVL (Enah/Vasp-like)
- SRPK2 (SRSF protein kinase 2)
- YWHAG (tyrosine 3-monooxygenase/tryptophan 5-monooxygenase activation protein gamma)
- ESR1 (estrogen receptor 1)
- DIAPH1 (diaphanous related formin 1)
- YWHAZ (tyrosine 3-monooxygenase/tryptophan 5-monooxygenase activation protein zeta)
- YWHAH (tyrosine 3-monooxygenase/tryptophan 5-monooxygenase activation protein eta)
- BRCA1 (BRCA1 DNA repair associated)
- GRB2 (growth factor receptor bound protein 2)
- SUMO2 (small ubiquitin like modifier 2)
- YWHAB (tyrosine 3-monooxygenase/tryptophan 5-monooxygenase activation protein beta)
- STAT3 (signal transducer and activator of transcription 3)
- ENAH (ENAH actin regulator)
- GSK3B (glycogen synthase kinase 3 beta)
- STAT1 (signal transducer and activator of transcription 1)
- TRIB3 (tribbles pseudokinase 3)
- SFN (stratifin)
- EGFR (epidermal growth factor receptor)
- BRDT (bromodomain testis associated)
- ARHGEF4 (Rho guanine nucleotide exchange factor 4)
- NPM1 (nucleophosmin 1)
- BAG3 (BAG cochaperone 3)
- YWHAQ (tyrosine 3-monooxygenase/tryptophan 5-monooxygenase activation protein theta)
- CSNK2A1 (casein kinase 2 alpha 1)
